Organism: Mus musculus
Source: miEAA, miRWalk GO mature

microRNAs (15):
- mmu-miR-155-5p
- mmu-miR-127-3p
- mmu-miR-15a-5p
- mmu-miR-24-3p
- mmu-miR-136-5p
- mmu-miR-19b-3p
- mmu-miR-340-5p
- mmu-miR-297a-5p
- mmu-miR-301b-3p
- mmu-let-7b-5p
- mmu-miR-124-3p
- mmu-miR-149-5p
- mmu-miR-26a-5p
- mmu-miR-133a-5p
- mmu-miR-133a-3p

microRNA set: GO0090307 spindle assembly involved in mitosis
